Organism: Rattus norvegicus
Source: MSigDB C2, Enrichment Map gene sets
Note: members projected from human orthologs

Genes (95):
Dusp1, Bad, Pik3cb, Rps6ka5, Abi1, Jun, Dusp6, Srf, Atf2, Pik3r2, Ywhah, Arf4, Smad1, Bcl2l1, Ywhab, Baiap2, Map3k1, Mapkap1, Rac1, Hras, Actr2, Sos1, Src, Map2k5, Pld1,
Slc9a1, Ppp2r2a, Raf1, Actr3, Sh2d2a, Mapk8, Eps8, Arpc4, Pebp1, Map2k2, Prkcz, Iqgap1, Rictor, Ywhae, Zfp36, Ywhaz, Mapk1, Mapk9, Sfn, Nckap1, Mapk3, Stat3, Usp6nl, Arpc2, Rab5a,
Arpc1b, Stat1, Egf, Pik3r1, Akt1, Elk1, Rala, Gab1, Egr1, Pik3r3, Rin1, Pik3cd, Mlst8, Atf1, Fos, Prkcd, Arpc5, Pld2, Rps6ka3, Ppp5c, F2rl2, Capn2, Mtor, Ppp2r1a, Nras,
Pdpk1, Ppp2ca, Ralgds, Diaph3, Prkca, Ywhag, Map2k1, Map3k2, Wasf2, Egfr, Kras, Braf, Creb1, Vav2, Mef2c, Rps6, Myl11, Map2k4, Arpc3, Grb2

Pathway: PID_ERBB1_DOWNSTREAM_PATHWAY
